Organism: Homo sapiens
Source: GTRD 20.06 (part 2 of 4)
Method: at least one ChIP-seq meta-cluster of the factor in the promoter, -1000 to +100 bp from the transcription start site

Bound genes, continued:
UVSSA, NEK9, LINC00479, ENSG00000229143, IARS1, THUMPD3, ANKS1A, ASCC3, AGR2, GID4, HNRNPUL2, PRKAG1, ABCA8, LOC127814295, CXXC1, ENSG00000178636, TMEM248, NEDD1, ENSG00000272662, MEGF11, AL513320.1, ENSG00000255326, SLC36A1, NKTR, P3H3,
GADD45G, MAU2, DSTYK, LOC100422399, FGD5-AS1, ZSCAN2, NUDT22, MTCH1, ACTR3B, TFR2, DCAF13, NBPF25P, ITM2B, SPG21, SHLD1, FADS2, ENSG00000259522, SRCAP, CASD1, WWC1, ENSG00000260537, CCNDBP1, ITGB1, NOPCHAP1, ZNF432,
SH3BGR, ENSG00000232104, HARBI1, SRI, RUNX2, DHRS13, SPAG16, GOSR2, SUGP2, ZNF852, SLC25A46, LINC02747, SH3RF2, RRP1, AL139161.1, PDLIM4, NAA60, XPNPEP1, CNDP2, LONP2, SSB, SLC61A1, FANCB, PLCD3, SPTBN1,
H2AJ, EME2, HSPE1, CDK11B, NUP37, RNF135, HTR6, CEP83, LNX2, IGF2BP3, RASAL2, TGS1, CRYZL1, C1orf159, LINC01485, LRP10, CFAP95-DT, RCOR3, AC074050.2, VPS11, UBE4A, CARF, ITGA6, TMEM234, TRIM28,
ZDHHC1, C19orf53, TTC16, MYO1A, ST7-AS1, CCDC171, ENSG00000184012, GIHCG, AC021016.3, ZNF160, KIZ, ACY1, C18orf32, STMN3, ENSG00000254779, CFLAR, PSMB10, TMX4, MRPL45, ANP32E, FRAT1, MCF2L, STK35, BMP4, LRCH4,
EPM2A-DT, PDP1, PSAT1, TBC1D8-AS1, CDKN2AIP, ENSG00000280331, C6orf141, PEAK1, ENSG00000224614, RNFT2, LINC01257, LENG8-AS1, LMCD1, FOXP2, ADAM22, LIN7C, AC027763.2, ENSG00000260729, H4C2, SLC5A2, ENSG00000266929, ATP1B1, ABCB10, ULBP3, ENSG00000205622,
ENSG00000279699, ENSG00000259899, CFAP20, RBL1, ENSG00000259577, DUT-AS1, REXO1, RNF186, NMD3, ZW10, PTPN1, UQCR11, CTDSP2, MIR4766, ADNP2, LINC01132, ENSG00000224321, ZSWIM9, ARHGEF16, KIFBP, ENSG00000227702, MRM2, GPD1L, ZNF395, TXNRD1-AS1,
LINC01778, GTSE1-DT, FKBP2, POLK, C1orf74, GNB1, IFT52, LILRB4, NCBP1, EBF1, IER5, TMEM213, NBEA, NME7, BCL3, RICTOR, ENSG00000261427, CTSE, PLIN4, RDH10-AS1, ZFAS1, RTEL1, AP5M1, CTIF, ENSG00000253445,
SLC25A44, SEC14L2, CCDC87, KMT2A, ENSG00000249540, DGKE, SLC25A29, SIX5, GPR161, ITGA3, KIF20A, RHNO1, SURF1, ENSG00000176912, ZNF691-DT, UTP20, PRNP, ARHGAP12, AKAP8L, TCF12, VDAC2, MAPKBP1, BDNF-AS, CLN8, RGS12,
CPE, ORC4, MEF2C-AS2, ROBO3, RPS26, MYCN, AC104695.4, SHCBP1, AC139149.1, WDR35-DT, RARA, AC010333.3, SORL1, ENSG00000233797, CHLSN, AKR1D1, SNW1, SKIC8, CATSPERG, SMPD2, LINC00974, MIR378D2HG, RNU5E-6P, ZNF587, RPS3A,
NEMP1, C5orf24, ENSG00000279086, PORCN-DT, SOD2, TMPO, TWSG1, LOC124900372, FASTKD2, SCPEP1, CASKIN2, UBE2W, IL18, QTRT2, MED25, DOCK11, SPRY2, RN7SKP134, AC083843.2, ENSG00000268870, ARMC9, AL357033.3, SSBP1, CCDC107, PDCL,
RNASEH1, METTL21A, ENSG00000271220, DCAF15, CLCC1, TESC, AC005379.1, COP1, ENSG00000250666, BAZ1B, ABRAXAS2, CHAF1A, ENSG00000235790, ENSG00000267261, CARM1, H2AZ1, NTPCR, ZNF467, CNTD1, PHLDB2, SNRNP200, RSU1, PSMD5, ENSG00000237637, NAE1,
DNAAF8, FLJ33534, AC092067.1, CSRNP2, RNF220, PTRH2, CHCHD2, PLAC8, ENSG00000130703, UROD, PTPN4, RPS23, EXOSC7, UBR1, TRIM45, THADA, FBXO46, BLM, SNX30-DT, DENND3-AS1, FBXO4, ENSG00000259788, PLEKHA6, SAP30BP, ALG3,
CCDC194, ATPAF1, TINF2, SMIM13, TMEM44, SOD1, B3GALT5, PAIP2B, RHOBTB3, CCDC88A, PRKG1, AL161756.1, SLC35F5, CDH5, LAMA2, AIMP2, UBE2E2-DT, EXOSC6, AC018695.6, TMEM259, LRRC45, CTU1, MMP15, NDUFV1, ENSG00000280347,
CAMK2D, DST, AL008635.1, PSMA3-AS1, ADK, AC126696.1, NUF2, INO80E, DYRK2, EXOSC8, LOC105372480, PFKFB4, CDK6, STK4, PLXDC1, CIMAP1B, CPAMD8, ANKRD31, SAP30BP-AS1, SLC30A10, NFE2L1, CDC27, EOLA1-DT, ENSG00000245112, ZNF768,
ISL2, CCDC117, RGS16, MIEF1, MAPK8IP3, GLRA1, ID2-AS1, RAPGEF2, CSNK2B, VGF, TIMM13, ENSG00000250603, CAPN15, DRC3, CLPB, IL1B, GAR1, SPCS2, ATP13A2, SNHG11, KIAA0930, JADE1, ENSG00000224167, TMC6, ZNF544,
TSC22D1-AS1, ETV5, CREB3, GPSM2, VPS13C, PBX3, ACP3, TMCC3, SIGMAR1, ENSG00000256028, DOCK7, ENSG00000275944, AP1S3, DNAAF3, PABPN1, CNR2, PLD6, ZNF692, RNF25, WEE1, MBTD1, ENSG00000254732, IDH1, AKAP1-DT, TIPIN,
C1orf105, H2BC15, RABGGTB, CCDC186, SUSD6, PHLDA1, PURG, MISFA, LINC00620, AP000640.1, MC1R, HEPH, PSMD1, C9orf43, COG4, AC243829.1, AMBP, ANKS6, MRPL4, TBCC, TAF2, SMCHD1, ANKRD11, PAIP2, ENSG00000283142,
HGS, CAV2, WSB2, ENSG00000213594, ERAP1, WNK1, NKAPD1, ACSM3, AAMDC, ADGRL1-AS1, SNU13, TARDBP, ENSG00000275198, STARD10, AL139424.1, LIPG, REL-DT, POMT1, MFSD6, MIR1915, AL672277.1, RASA1, CFAP221, DRAP1, AL359258.2,
LINC01003, ARMCX5-GPRASP2, CUEDC1, TP53BP2, MGME1, TRD-AS1, EOGT, SRSF8, LINC02593, UBE2V1, SMIM14, SPNS1, CORO2A, MTPN, PLBD1, SLU7, MTHFSD, ATP1A1-AS1, HDAC1, PIM1, TRIM41, OTULIN-DT, OTUB2, BIRC3, ABCC13,
COPS2, EIF5A, SAMTOR, DNAI4, CIAO2A, ATXN7L3B, AC010336.1, PDCD5, GNB2, RNF138, STIP1, SF3B4, MTMR9LP, RPL8, TLK2, JKAMP, DNPH1, ZMYM6, SYCE3, PPFIBP1, ENSG00000255966, SDF2L1, POC1B-GALNT4, KDELR1, LINC01805,
AL645939.4, ENDOV, CCDC125, USP42, CKAP5, TMX3, LINC01637, PORCN, OSTC, ADAMTS7P4, CABIN1, SNRPC, SLC9A5, AC009812.1, SUCLA2, LYSMD4, EPS15L1, NAA50, ROCK1, NUP107, CLCN3, H2BC13, RNU6ATAC, AL590787.1, FOXP4-AS1,
BICD1, ENSG00000273155, POLG, DPP4, KLHL12, RSPH1-DT, MRPL22, KLHL20, CPLANE2, LYRM9, LNP1, NEBL, ISG20, ETS2, TRAPPC13, BUB3, FOXL1, SFXN5, ENSG00000227803, TGILR, PRAG1, SVIL, NOB1, FOSL2-AS1, MTFR1L,
STX1B, LINC02166, TCEA1, AC044849.1, LINC02615, DOLPP1, EYA1, ATP6V1E2, ACADVL, ENSG00000251209, LINC02901, FHIP1B, FIG4, SPATA20, LETM2, GPR158, NDUFA10, DUSP11, UAP1, ZNF641, PCED1B, HTT, AP3S1, PROSER2-AS1, ZNF862,
ACAA2, ERH, PCBP1-AS1, SLC5A6, NAP1L4, TRIT1, UBE2L6, NUDT16-DT, ENSG00000258655, PGAP3, DDB2, OSGEPL1-AS1, ZSWIM6, ELF2, AC098614.1, SLC25A39, L3MBTL3, CDV3, SMAD3, SPIRE2, ADGRB3, ENSG00000253395, CHPT1, BCORL1, VAPA,
MTF1, TCP11L1, WDR82, GRAMD1C, STK38L, RACGAP1, AP4E1, FAM199X, SLC7A6, MCCC2, ENSG00000196826, TRCR1, CHKA, MYL6B-AS1, NCOR1, AKAP8, PRIM2, ACTN1-DT, CCT4, NBN, FBXO34-AS1, GPN2, APOOL, BTF3L4, MELK,
TIMM8A, SLX4IP, PPOX, TSN, NELFE, LINC00896, NSA2, AP003068.3, LMAN2L, TBK1, LINC01547, VPS37C, MKNK1, AGBL2, ENSG00000282527, CFAP119, SEC22A, ENSG00000259054, NLE1, H4C13, GAS5, CEP68, CNIH4, ARHGAP40, ZNF839,
HGH1, PKMYT1, GCSH, FBLIM1, TSPAN15, TM4SF5, FRG1, SLC29A3, LINC02139, NGLY1, MYPOP, TOMM6, ENSG00000250282, BACE1, ENSG00000231294, ZMYM5, PRORP, EFCAB6, ENSG00000257818, C1orf52, ENOX2, P2RX5, BEGAIN, ABTB3, AL049597.2,
TRAF4, SAFB, ATP7A, TMEM109-DT, RCCD1, VPS37B, ABITRAM, CNP, AP1G1, RHCG, DSE, AATBC, CCDC47, PQBP1, RCOR1, DDX42, RAB11A, KCNK5, PARP8, TOB2, NOL4L, COMMD1, SPC24, FAM227B, CD320,
SNORD27, USB1, METTL6, SLC22A23, SLC38A9, SOX14, KRT5, MYORG, PHF20, ENSG00000206828, MSANTD2, MOB1A, MEGF8, POMGNT1, RAB5C, HMGXB3, SAR1B, AC114730.1, DUSP2, MRPL15, ENSG00000228481, CRYBG2, ASS1, ENSG00000255045, DOP1A,
IL4R, FEZF1-AS1, CNOT11, SLC25A37, ZP3, PBRM1, TMEM129, RAN, CAGE1, STOML2, RMRP, CTNNA1-AS1, PDE4D, ZNF25-DT, ENSG00000258082, BCKDHA, CHADL, CADPS, GPBP1L1, SMARCA4, SH3GLB1, ENSG00000140650, FIRRM, ZNF8, ENSG00000246263,
MYLK, GLT8D2, ADPGK-AS1, SMPDL3A, AC137630.3, BLTP3B, ENSG00000279753, COX6A1, L2HGDH, BMAL2, THAP11, BICD2, PFKM, HSD17B14, GGA1, ZNF701, RASAL2-AS1, ANAPC16, DCAF6, MED13, SLC12A8, TEP1, ZBTB20, GNG8, DBF4B,
MYO1B-AS1, TMBIM1, VPS16, DOC2A, CTNND1, ENSG00000267477, EPN3, SLC23A1, LBH, LENG9, SPAG4, ENSG00000230084, ACOX3, THAP9-AS1, CAB39L, MED4, DHPS, ENSG00000267446, FAF1, TRIM35, ENSG00000223725, POLR1A, A2M-AS1, CENPX, STPG1,
SAE1, TTC12-DT, AP001160.3, SNORA14B, CDC50B, HELQ, ENOSF1, DENND5B-AS1, EDEM3, SERAC1, MKI67, COMMD6, PPP1R11, UPP2, WDR31, SLC60A2, ERMARD, PTPRZ1, MON1B, ZNF775, EHD1, EML6, IKZF4, ENSG00000259380, FGF1,
RBMS2, ZNF561-AS1, ENSG00000261514, ZNF398, BRIP1, ENSG00000177822, YLPM1, TMEM43, APOLD1, AC016027.1, PLEKHG3, SACK1D, XPR1, AL512604.3, UMPS, CRABP1, BFAR, ENSG00000253102, U2AF2, AL365181.3, UBAC1, GBP2, RBM33-DT, NANP, FOXN4,
EMC6, AC104534.1, EIF2B5, NAXD, ENSG00000283299, ITGB5, APOBEC3B, ENSG00000229498, RASL11A, TMEM245, SMPDL3B, YIPF5, ENSG00000260475, STRBP, SEC24C, CRHR1, IFT140, TTL, OPA3, SACK1E, SMPD4P1, ZNF444, INSYN2B, PLAAT4, MYO1H,
ZC3H6, TXNL4B, HOMEZ, NLGN1, HSPH1, ATP5PF, EWSAT1, LOC124902280, MORF4L2, PALLD, ALG1, SLC2A13, DDX19B, B4GALT1, SRSF11, AL023881.1, MDH1, SNHG17, ZFP36L1, KIF12, ZNF320, SLC25A4, LMNTD2, LCN2, SMG5,
ZCCHC2, PRPF4, TM2D2, CHMP4A, LINC02366, PCBP4, RBM42, NEURL1, LOC389199, FAAP24, MT1X, MICAL2, RAD9B, NBPF11, GRHL3, RTN4, HMCES, ASPH, RABIF, SLC38A1, CRYBB1, C1orf122, LINC02851, MROCKI, ENSG00000280426,
PGAM1P5, PNRC2, LOC101927687, NSD3, ZNF337, SCIN, CXADR, MED9, PARP6, ENSG00000254762, MPHOSPH8, SH3BP5, ENSG00000270316, SOCS2-AS1, ITGA7, SENP7, KIAA0040, LYAR, NEAT1, CENPE, CDC23, B4GALT2, RBM23, RPRD1A, SLC4A2,
TP53TG1, MPV17L2, WDR87, PACSIN2, AP003419.3, ZFP1, CEP112, TADA2B, FKBP4, KIF2C, LINC01098, ZFYVE26, ENSG00000237352, MRPL13, MIR933, UQCC1, TMEM50B, RPL9, AC006157.1, PGAM5, FH, TMEM167B-DT, ZSCAN9, KRT8, AC098934.4,
MXD3, ENSG00000204860, GPN1, R3HDM2-DT, TSG101, TMED2, FZR1, METAP1, MAP3K1, CGREF1, HSD17B2, MED17, RNU2-63P, ENSG00000254553, NCR3LG1, APTX, TMED7, ENSG00000264443, CCKBR, RPH3A, MTCL2, MAN2A1, ENSG00000237854, ZNF226, TCF7L1,
ADAP2, ENSG00000269054, ZDHHC24, PSMC3, MSRB2, RPS12, SH2D3C, CD300LG, ELMOD3, NR2F1, STK4-DT, CDCA8, NUDT5, UFL1, EIF4A3, HSPA2-AS1, UBA1, PARS2, ZNF821, RAPGEF6, DPP3, PRKCE, ST6GAL1, AC093911.1, AL034428.1,
CLIC1, SBDSP1, AC004803.1, MZT2A, DNAAF6, AC008687.2, HNRNPH2, PURA, ACTG1P25, RPL34, EXTL2, SF3B2, KRT86, CDK5, ENSG00000275406, GRIPAP1, ULK3, SETD4, LAMTOR4, TRUB2, PMPCA, PAQR3, ATP13A3, XRN2, OARD1,
EXO5, MYCBP, TMCO1, FCHSD2, FGF9, TXNIP, AC105137.2, MIR4458HG, SCN4B, COPS3, BAZ2A, CHD7, RN7SKP192, RNH1, EID2B, AL158152.2, TTC21A, POLR1G, GDI2, EFNB3, PIGK, PWWP2A, ENSG00000277269, ECM2, LINC02482,
GXYLT1, SLMAP, LINC03048, MIS12, CCDC126, WRAP53, MYG1, PSMB8, GBA1, ENSG00000226510, ATP8B4, KRT36, ENSG00000257433, CDK2, ENSG00000225205, EPC1-AS1, SNORA13, CDCA2, HAGLR, CYTH2, SLC25A51, ENSG00000231802, TEC, AMER1, SNIP1,
TRIM5, ENSG00000272081, CAP2, CCDC38, HOXA13, TOX4, DIXDC1, CCDC163, LINC00886, GNL3, RELA, PACSIN3, SSTR5, TMEM139, ENSG00000276418, ARPP19, TIMM22, PTPA, POGLUT3, CCDC66, RPS27P26, VDR, TM2D3, MIR1289-1, AF213884.3,
TMEM69, VRK2, TPGS1, ENSG00000196096, DCBLD1, ENSG00000275688, SLC37A3, PCSK4, REXO4, RITA1, ENSG00000253603, EPS8L3, ATP13A1, LOC105373496, NUP214, MRPL18, FTCD, GMPR, ALDH3B1, EIF2B1, VMA22, BOD1L1, SAXO1, C1orf21, AC093904.1,
PLA2G4E-AS1, AEBP2, METTL18, FBXO38, NR2F2, ZNF468, RNU4-41P, GBX1, H3-3A, ZDHHC12, FNDC3B, SLC30A1, CHCHD1, RABGGTA, ENSG00000248503, ENSG00000230530, ARHGEF26-AS1, MSX2, INO80B, KCNJ5, LOC124904917, NOL8, ODAM, GPR19, C8orf33,
RNASE4, ATP6AP1-DT, U2SURP, HYPK, UBR4, SLC25A12, GPR176-DT, PTP4A3, ABI1, ACOT8, SLC39A13, RAP1B, CEMP1, DTWD2, MARK1, EXPH5, SLC38A11, ATP6V1H, ATP5MC3, CSNK1A1, MAOA, RAB1B, ZFYVE19, RNF34, ARHGEF17-AS1,
ENSG00000259171, ENSG00000233547, GLTC1, TMEM62, PRKD3, PROM1, RNA5SP93, FOXO4, TXNRD1, GALK1, MAT2A, MANF, LYRM1, DYNLL1, TOMM22, CCND1, MED11, PHF21A, ARTN, ENSG00000280326, ENSG00000225506, LOC124905716, BLZF1, FZD1, ELOB,
MCRIP2, IFT70A, DIAPH3, ZNF586, SMAD3-AS1, ENSG00000231840, PLEKHG5, SUOX, RAD21, COMT, LRRC14, KCNJ11, DNM1L, REXO2, ATRX, PDE4D-AS1, CSGALNACT2-DT, SYNJ2BP-COX16, RPL24, TMEM218, HMGCS2, CHCHD10, PSMB1, TSNAX-DISC1, ALDH6A1,
ARV1, ENSG00000259354, AOAH, SNRPB2, ENSG00000226419, MTIF2, SEZ6L2, IL10RB, ENSG00000258999, ZNF697, NDUFS4, FOXP1, GYS1, JMY, PDE4DIPP6, CCNH, NRP1, ZNF561, ENSG00000224758, SNAI1, ZNF414, DDX54, RNF38, ENSG00000255507, BMS1P4-AGAP5,
NAPG, ZFAND2A-DT, ETFB, CARD19, RANBP2, ENSG00000236514, SNRPE, HESX1, RAPGEF3, NPNT, GTF2F1, LOC105369167, ACER2, TTC1, MIR5091, KRT18P35, AC092142.2, NDC1, COQ3, PIK3R3, ZFP37, TGFB2, ERVK3-1, ENSG00000229582, SRBD1,
TMEM170A, PIP4K2B, ZNF792, ENSG00000261575, C1GALT1C1, MCFD2, SRP9, BLOC1S6, PCCB, RBM28, SNRPD2, MYO15A, NUDT8, DYNLT2, HABP4, AC022146.2, UGT8, NCAPH2, PPIH, SNORA17A, METTL9, SGPP1, DHODH, IGLV6-57, LOC105274304,
AL137856.1, ENSG00000279539, ZSCAN21, PCBP2, ENSG00000262294, ATG13, HLA-J, MITF, KLHDC10, ANKRD13B, AKAP9, ENSG00000249898, EPN2, KIF18A, FHOD1, PADI4, FNTB, CTDSPL2, PRPF18, ENOPH1, CD209, SETD2, TTYH3, MIR4674, ARMC1,
PUS7, FLVCR1, ENSG00000269590, ZMYND10, CYP4F11, GSK3B, STARD6, CDC37L1-DT, AIG1, B3GALT5-AS1, ATXN10, LIAS, AL360012.1, BUD31, BIN1, LOC101929566, SRRM2, FTSJ3, FSTL3, PTGES3L-AARSD1, MIR3678, COPB1, RNF26, FTSJ1, SHD,
CTR9, LOC101927609, ENSG00000251396, CYLD-AS1, LINC00940, SRF, C1orf216, SMCR8, ENSG00000245281, RIPK4, ASB7, CENPV, ENSG00000253669, RNF217, CDC123, ZNF396, SULT1C2, NBAS, LIMCH1, PARP3, HIBCH, ENSG00000231529, CCDC15, MIR4505, EMC9,
ADGRB2, COMMD9, AC093523.1, AKAP1, LRWD1, LINC01336, UBE2C, RNPEP, UBA6, LINC02284, DUSP19, REPS2, BCL11B, LDAH, EIF2AK4, ENSG00000273272, ENSG00000279673, WDR6, GPRC5D-AS1, LOC101927018, DDX3Y, LINC02739, BBS1, SLC15A4, KANSL2,
WDR11-DT, RNF11, AC099508.1, DUSP14, ABI2, SEC61G, GET3, AP3M1, SCARNA16, EXTL3-AS1, ENSG00000232098, EFNB1, CAPS2, DIS3L-AS1, AC009269.3, CHD1, AL355490.2, PABPC1, COA4, GCAT, RPL13, THBS3, PHTF1, TMEM256, RLF,
CHURC1, TPRA1, LOC124900202, RUSC1, PPM1G, LRP12, CFDP1, CZIB-DT, ABL2, ENSG00000273734, CDK4, USP13, PCED1A, SEPTIN8, MARCHF5, DHRS12, KLHL27, ENSG00000225981, ENSG00000260170, CUL4B, ENSG00000230185, EFCAB12, ENSG00000259498, NFIC, CFAP53,
BAMBI, RAB33B-AS1, FIBCD1, HOXA9, PPP1R37, RPP30, AC073957.1, RPAP1, DCP1A, PKP2, HSD17B11, RAB28, GNAI2, ZSWIM8, ZNF584, TNS1, TMEM35B, ENSG00000248884, SUCLG2-DT, CLN3, PRR15, NUP153, AHCYL2, SDF2, AXL,
ZNF23, RPL27A, ENSG00000260572, KLF6, ENSG00000227543, AK8, GATAD2B, EEF2, MEIS1, NOD1, SMPD3, TAB3, SMYD3, MED24, CATSPERD, STX16-NPEPL1, DGAT2, SLC25A26, SBK1, TENM3, GSTO1, RND3, PIM3, LINC01513, RAB11FIP3,
NUDT16L1, MYO1B, HEY2, TRAK2, CEP128, SDSL, DSCC1, CNOT3, TMEM18-DT, DUS4L, ARHGAP44, CCDC146, HSPA4L, PPP1R9A, RNPC3-DT, TMEM101, VMP1, LSR, ACP6, EYS, MKRN1, HILPDA-AS1, COA6, CYP46A1, ENSG00000244036,
S100A14, IFT80, ENSG00000220412, NCK1, STRIP2, PPP2R5B, KISS1, AOPEP, SNORC, ENSG00000245750, MATCAP1, KPNB1-DT, WDTC1, FANCI, EMSY-DT, SPIN1, TPRN, RUVBL1, MRPL16, NADSYN1, TMEM97, ENSG00000266904, ENSG00000242797, BHLHE40-AS1, CFD,
FAM167A, NME6, RNF121, DNPEP, CKLF-CMTM1, PIGW, AL139246.4, ENSG00000279300, FRMD6, ZNF592, ENSG00000231441, SUGCT, CLDN6, BHLHE40, ENSG00000278986, HDAC4-AS1, TMEM232, LINC01347, BCAR3, MAP3K14, ENSG00000228782, ESF1, EIF4E3, TP53I13, SLC2A1,
ZNF213, PRPSAP2, TRIM2, CEACAM21, RNASEH2C, LASP1, ENSG00000279227, ENSG00000176700, UBXN4, METTL16, LARS1, DYNC2I1, UVRAG, ENSG00000231770, ENSG00000163156, NAV1, USP9X, PRXL2A, AL392046.1, OCEL1, MIB2, ENSG00000279329, PRMT3, NUP93-DT, ENSG00000274605,
RTN2, PRR5-ARHGAP8, NUP205, ENSG00000255864, SRSF5, GALNT8, ENSG00000258653, COX7A2, AMN, ERCC3, EIF3M, CCDC34, RGS2, LMTK1, MAK, AZIN2, DDX23, ZNF142, NCOA6, AP1G2, SUMO2, MOB1B, IBA57-DT, SLC36A4, COQ4,
HROB, GORASP1, VPS72, ZNF684, ENSG00000200084, PHF1, ENSG00000244167, LINC00365, BRI3, TRIM59, PSMD14-DT, TIMP1, ASF1A, PRRG2, XRCC5, ANKRD55-AS1, INTS4, TRIB3, ZNF609, ETFBKMT, RRM2B, SLC50A1, IRF7, CCNQ, UTP14A,
ENSG00000245468, ZNF283, DNAJB2, MSC-AS1, HSPBP1, OPA1, PDCD2, SMG1P3, TMEM186, ENSG00000266933, CHRNA7, TFE3, BIRC2, NOL6, ZNF674-AS1, SIN3A, MFN1, TMF1, NDFIP2, FOXA1, CFAP99, TMEM185B, TLCD1, ZNF346, COL17A1,
RNF139, ZNF786, RPLP2, SAAL1, ENSG00000226659, SNORA9, HSD17B12, SLC1A3, SRFBP1, ENSG00000237705, ADAR, MYLK3, VAMP4, STC2, ENSG00000228917, PRKAR1A, ZNF35, ATF1, MMP11, DIAPH1-AS1, MS4A8, STXBP2, MIR4497, EDC3, SLC31A1,
EPHA10, AC010761.6, PUF60, PROM2, PPP1R8, AGBL5-AS1, PANK4, MCTP2, DEFB125, EXOSC9, HPSE, PEX19, TOR1AIP1, LIN52, KANSL3, B4GALNT3, ENSG00000226965, ATF7, AKR1A1, ATP5F1B, PGAP4, ENSG00000255517, TKFC, RC3H1-DT, SLC39A11,
CHERP, JMJD4, PSMA1, MIR130AHG, SREK1IP1, CRB2, PRPF6, UFM1, ODR4, CEP57L1, COA1, AC079305.1, TERF2, RUSF1, MIR4638, AARS2, PDRG1, AC004160.1, ATG7, RBM47, LOC101927344, BET1, AP001412.1, ELOF1, MRPL57,
UBN2, AC023790.2, SAMD5, CDCA4, BDP1, ACP1, S100A11, AP000777.2, PXMP2, DOHH, ATP5MF-PTCD1, KIDINS220, SEMA4D, URB1, RGS5, ST7-OT4, LARP1, NDUFA5, CISD3, ENSG00000258924, TASP1, PSRC1, RELB, EFCAB7, IDH3G,
AP001160.2, PACSIN1, HDAC6, ZNF57, CCAR2, YME1L1, LETM1, ZC3H7B, AP005329.3, RPS7, SNRPD1, MLH1, IRF2BP1, PPP4R3B, HSPA12A, PKD1, RBM27, RPL34P1, SHB, MIR638, AKT2, AC091212.1, FUBP1, LINC01750, SMIM12,
EIF4A2, CEP41, ENSG00000271888, NDUFA7, PIP4P2, FBXL18, TOMM70, AADACP1, PARP16, SOX2-OT, KLHL42, PFN2, ARHGDIA, ENSG00000230216, AL663074.1, SNRPD3, NEUROD4, MDM4, MTMR2, CDC50A, GATA6-AS1, ZNF33B, LINC01089, PKN1, SLC67A1-AS,
ENSG00000144785, LOC101927557, TMEM123, SNX7, OGFOD2, C9orf72, SNRNP27, ATAD2, GINS1, ENSG00000215380, SKA1, ST6GALNAC6, AC011601.1, NEU1, CCNI2, FOXP4, MIR615, MIPEPP3, VDAC1, FRMD5, ENSG00000256982, NACA, NOL11, CD200, GPR15LG,
SMARCAL1, CPAP, PRKAR2A-AS1, UBALD2, ITPKB, PPP6C, CD276, ZNF780A, DNAJC19, FSD1, KRT42P, RNU6-466P, MCM5, ENSG00000249240, RALGAPA1, LINC01875, ATOSA, CLASRP, AL354919.2, CCN1, NIPBL, CREBL2, KCNQ4, FAM43A, LEO1,
NRP2, SOX9, DACT3, TRAF3IP2, DYNC1LI1, MRPL48, AC018616.1, HOXB3, BFSP1, SRCIN1, ZFAND5, SMC1A, CDCA7L, GLS2, PELP1-DT, PUS1, ERP44, ITGAE, FAM220A, RBBP9, RBBP4, RNF32-DT, MTLN, ENSG00000141858, MIF4GD,
PRRC1, ZKSCAN1, ENSG00000273299, ZNF442, ECPAS, CNOT2, ENSG00000260735, CAPN7, IFT172, NDUFB7, TXLNG, FUT8, TMEM38A, SYT3, TBXAS1, SUPT7L, FAM117B, CLDN16, GPR162, SAP18, TRIM11, GPR176, MCL1, TPST2, AC021491.3,
GTPBP8, TDP1, FNBP1, NR2F1-AS1, ZNF490, TLE1-DT, CUEDC2, POMP, GCH1, DCP1B, ICMT, RNASEH2A, AL022318.1, DNAJA3, CRYBG1, ENSG00000256646, TTBK1, ZNF19, LIN54, TRANK1, ANKRD26, IL20RA, MCM6, ZNF438, SNX24,
ARPC3, RNF14, CAPN1, PIN4, AL354707.1, FAM187A, DSN1, PPIL6, BANP, NUMA1, CHCHD4, STING1, GLB1, GAD1, SGSM1, PMS2, MAST3, KCTD10, LYPLA2, COA3, CEACAM7, ZNF354A, KIF11, ACTR3C, MRPL43,
MBLAC1, RBM25, ENSG00000280987, ERICH6-AS1, AC009097.2, AAAS, ANKRD27, HSP90AA1, FBXO45, HMGXB4, AC125613.1, ZNF615, ENSG00000225513, B3GNT3, LOC124907725, UBXN1, C2CD2L, ANLN, ENSG00000283189, TMEM165, CADM1, MLF2, ZNF205, VSNL1, TMTC4,
NSUN3, MKLN1, SERTAD3, ZZZ3, ENSG00000261717, RHOF, AGPS-DT, RN7SKP151, LOC100129434, HASPIN, L3MBTL4, GTF2A2, ARF1, TSFM, ENSG00000270982, ADD3-AS1, COQ7, PSMD11, AD000671.3, RPAP3, FERMT3, CHPF2, CLNK, EI24, KANTR,
NBPF12, EXOC2, TRIM24, UBB, SEMA4B, ENSG00000233255, PGBD4, USP4, TMA16, TPK1, MIR375, PGAP2, AC005324.5, ISCA1, FGD6, FRG1HP, GAPDH, FBXO36, ACACA, HNRNPUL2-BSCL2, RBPMS-AS1, LOXL1, MIR587, HEXIM1, LOC124903931,
AIP, CPEB2-DT, DNAJB6, AC074044.1, DET1, JMJD1C, ADAM9, RPL23A, MEF2C, MTO1, SHOC2, ENSG00000278773, NDUFAF2, RFC3, SPPL3, NXN, SLCO5A1, YBX3, ATP5PB, CBFA2T2, MRE11, HMOX1, NKRF, TRIM23, VWA3B,
RNU6-728P, TAOK1, SOD3, ENSG00000224157, GLS, CCDC32, CACNB2, TRUB1, TBX6, ENSG00000232480, TROAP, TBC1D15, CPOX, PDSS1, SNRPA, FHIP1A-DT, FAIM, JSRP1, TENT4A, PPP1R13L, ENSG00000186448, NLRX1, ENSG00000276089, TRMT10B, CCDC25,
LINC01600, INTS6, HMGN3-AS1, PRR11, CNPY2, PNPT1, ZNHIT1, RRAS, NIPAL3, CPT2, FAN1, CHCHD7, ACOT9, ENSG00000257800, FAM20B, CCDC28A, DNAJB5, GALNT10, CLDN14-AS1, SPATA24, POLDIP3, CDCA4P1, NCAPD2, PRH1-PRR4, PCIF1,
AC008763.1, ENSG00000279422, AL022315.1, FIS1, ENSG00000244300, FENDRR, ERV3-1, AMMECR1L, SP7, ENSG00000167774, BMAL1, AC144450.1, FGF22, TXNL1, ENSG00000267321, UTP18, CCNYL1, MELTF, ENSG00000229473, CLN6, DNM3, IPO13, SMAD1, PRKCZ-DT, WDR77,
ITGA9-AS1, TMPRSS4, SKOR1-AS1, LINC01843, FHDC1, ST3GAL2, ARFIP2, MIR4799, RXRA, ZNF451, RBM8A, LMNTD1, SLC26A2, ATP6V0A2, LINC01607, DRAM1, ENSG00000272721, MAP3K7, AC008895.1, DHX35, HENMT1, ENSG00000261349, SLC25A24, UBR7, SURF2,
AC025822.2, SLC25A23, ST3GAL5, CTSZ, SLX4, AC006026.3, AL355297.3, FER1L4, ZSCAN16, CENPL, RPUSD2, FBXO34, STYXL1, STARD4, SIAH2, SYMPK, ZNF878, FRRS1, EXOC6, MATR3, RAG1, EFCAB13, USP21, R3HDM1, AMOTL2,
SPSB3, F11-AS1, OSR2, LENG8, ENSG00000261832, BMPR1B, TLN1, ACADSB, COPS8, UFC1, GJB4, MRPL27, CNGA4, AL160291.1, NFKBIL1, POP5, LRRC75B, ENSG00000260233, PCYT1A, C17orf58, ENSG00000269755, UACA, FAM120A, MBP, ENSG00000259132,
ASCC2, NPY1R, ZNF335, SH3TC2-DT, LTV1, DANCR, GXYLT2, ERC1, HNRNPR, SRP68, ZMYM2, WDR48, PRRT3-AS1, LPAR2, HECTD2, SNORA73A, COMMD4, AL121772.2, LIG4, ENSG00000260608, BAG4, ADHFE1, PLAU, RN7SL525P, PTPRK,
SCAP, CCN2, LYST, SLC22A4, RAP1GAP2, GPS2, ZFAND6, ENSG00000276302, DDX47, LEMD3, WTAP, TMEM14B, JPT1, DIO3OS, ABHD14A-ACY1, DPEP1, ENSG00000212127, AASDH, SREBF1, FBXO15, CALCOCO1, ING4, PPID, NEDD8, LOC105372295,
TAF3, TSC22D1, PHF14, DIAPH2, ENSG00000248538, ENSG00000270876, CALU, ENSG00000236021, ARID4A, IGDCC4, RNF13, GADD45A, DRC8, UHRF2, ASPHD2, EID1, NPEPPSP1, HOXA4, HMBS, EXOC6B, LOC124903031, ACAA1, AC013726.1, SPATA7, NOXO1,
ANKRD28, MAGOH-DT, MAN1B1, CCDC77, RAB11B, ENSG00000267475, ENSG00000228322, DPH6-DT, ADPGK, ZFP64, DGCR8, TRAF2, PHIP, TFIP11, SH3BGRL2, NCEH1, TLE3, RRN3P1, H2BC11, EDN2, NKD1, INKA1, ZNF699, MAN1B1-DT, SLC44A2,
MTMR14, ASB1, TLK1, ARPC4-TTLL3, IMP4, MCC, AL138760.1, TNFRSF21, ATXN1L, TBC1D8B, SEPTIN7P1, SH3PXD2A-AS1, JOSD2, MRPS27, CRTC3-AS1, GTF3C4, B4GALT1-AS1, NAMPT, TMEM273, NSUN5, AC026401.2, ENSG00000273106, RSRP1, ZNF280D, GNB1-DT,
TFCP2, ANK3, ABCB8, SAFB2, PTPN11, LMTK2, ATR, NACC1, PTPN21, CIMIP2C, NAGPA, ZNF77, TSC1, SLC16A13, ENSG00000235083, COPS7B, VPS13B, RNU6-1, AC084018.2, RNF123, INO80D, ENSG00000252139, SNAPIN, CMPK1, ENSG00000279394,
FZD2, GOLT1B, THOC2, NTAN1, KCNG3, ENSG00000259637, ENSG00000253698, WDR37, PAPSS1, FLJ38576, INTS13, SEC11C, AL358933.1, SIDT2, EMID1, VAMP3, SLC35H1, PHF8, CAPNS1, STAT3, EIF2B3, AC027601.3, ABHD14B, TACC2, AC027307.1,
TMPPE, ZNFX1, KANK1, ENSG00000133961, CREBZF, SLC28A1, CDK9, ARL6, SLC22A5, SCCPDH, IFI16, GNAI3, POLR2J4, ZNF843, SDCCAG8, BACH2, CCNL2, ZNF460, NADK2, NAGLU, TRAPPC4, LOC124904332, IGHMBP2, ENSG00000227492, SPECC1L,
PGP, TMEM164, AC004156.1, PSMC6, CENPP, SNX30, RETREG1-AS1, MDH1B, CAMSAP2, SCAT8, ETF1, MIR5188, RAD51, UBR2, NFATC3, MACROD2, UBA3, MTERF4, GNMT, ANP32A, FLNC-AS1, LAMB3, ENSG00000217159, ENSG00000253633, ENSG00000239985

Factor: ZNF83 (zinc finger protein 83)
